Kinase: PIK3CA (phosphatidylinositol-4,5-bisphosphate 3-kinase catalytic subunit alpha)
Species: Homo sapiens
Database: KEA3, PhosD.All library
Content: substrates predicted by PhosD

Predicted substrates (114):
- MAPK1 (mitogen-activated protein kinase 1)
- KIT (KIT proto-oncogene, receptor tyrosine kinase)
- EFS (embryonal Fyn-associated substrate)
- GRB10 (growth factor receptor bound protein 10)
- TYK2 (tyrosine kinase 2)
- ERBB2 (erb-b2 receptor tyrosine kinase 2)
- GRB2 (growth factor receptor bound protein 2)
- ASAP1 (ArfGAP with SH3 domain, ankyrin repeat and PH domain 1)
- INPP5D (inositol polyphosphate-5-phosphatase D)
- SH3KBP1 (SH3 domain containing kinase binding protein 1)
- MTOR (mechanistic target of rapamycin kinase)
- CBLB (Cbl proto-oncogene B)
- AKT1 (AKT serine/threonine kinase 1)
- PIK3CB (phosphatidylinositol-4,5-bisphosphate 3-kinase catalytic subunit beta)
- DAB2IP (DAB2 interacting protein)
- NTRK1 (neurotrophic receptor tyrosine kinase 1)
- PIK3CD (phosphatidylinositol-4,5-bisphosphate 3-kinase catalytic subunit delta)
- PDGFRB (platelet derived growth factor receptor beta)
- ARHGAP1 (Rho GTPase activating protein 1)
- TRIB2 (tribbles pseudokinase 2)
- NTRK2 (neurotrophic receptor tyrosine kinase 2)
- MAPK8 (mitogen-activated protein kinase 8)
- ITSN1 (intersectin 1)
- PTK2 (protein tyrosine kinase 2)
- PTK2B (protein tyrosine kinase 2 beta)
- STAT1 (signal transducer and activator of transcription 1)
- LTK (leukocyte receptor tyrosine kinase)
- JAK1 (Janus kinase 1)
- CRKL (CRK like proto-oncogene, adaptor protein)
- SHB (SH2 domain containing adaptor protein B)
- TYRO3 (TYRO3 protein tyrosine kinase)
- LYN (LYN proto-oncogene, Src family tyrosine kinase)
- ERBB3 (erb-b2 receptor tyrosine kinase 3)
- MET (MET proto-oncogene, receptor tyrosine kinase)
- PLCG1 (phospholipase C gamma 1)
- CRK (CRK proto-oncogene, adaptor protein)
- SRC (SRC proto-oncogene, non-receptor tyrosine kinase)
- JAK2 (Janus kinase 2)
- INSR (insulin receptor)
- ARHGAP17 (Rho GTPase activating protein 17)
- EPHA2 (EPH receptor A2)
- ZAP70 (zeta chain of T cell receptor associated protein kinase 70)
- LCK (LCK proto-oncogene, Src family tyrosine kinase)
- RET (ret proto-oncogene)
- VAV1 (vav guanine nucleotide exchange factor 1)
- PTPN11 (protein tyrosine phosphatase non-receptor type 11)
- TGFBR1 (transforming growth factor beta receptor 1)
- PTPN6 (protein tyrosine phosphatase non-receptor type 6)
- DOCK3 (dedicator of cytokinesis 3)
- PIK3CA (phosphatidylinositol-4,5-bisphosphate 3-kinase catalytic subunit alpha)
- SGK1 (serum/glucocorticoid regulated kinase 1)
- MAPK3 (mitogen-activated protein kinase 3)
- ARHGAP32 (Rho GTPase activating protein 32)
- FYN (FYN proto-oncogene, Src family tyrosine kinase)
- PXK (PX domain containing serine/threonine kinase like)
- SOCS1 (suppressor of cytokine signaling 1)
- PIK3C2B (phosphatidylinositol-4-phosphate 3-kinase catalytic subunit type 2 beta)
- RASA1 (RAS p21 protein activator 1)
- HCK (HCK proto-oncogene, Src family tyrosine kinase)
- RPS6KB1 (ribosomal protein S6 kinase B1)
- SHANK3 (SH3 and multiple ankyrin repeat domains 3)
- TEK (TEK receptor tyrosine kinase)
- SOCS6 (suppressor of cytokine signaling 6)
- FES (FES proto-oncogene, tyrosine kinase)
- FGFR2 (fibroblast growth factor receptor 2)
- ABL2 (ABL proto-oncogene 2, non-receptor tyrosine kinase)
- BCAR1 (BCAR1 scaffold protein, Cas family member)
- ASAP2 (ArfGAP with SH3 domain, ankyrin repeat and PH domain 2)
- PIK3R3 (phosphoinositide-3-kinase regulatory subunit 3)
- PIK3R2 (phosphoinositide-3-kinase regulatory subunit 2)
- EEF2K (eukaryotic elongation factor 2 kinase)
- IGF1R (insulin like growth factor 1 receptor)
- SOCS7 (suppressor of cytokine signaling 7)
- EGFR (epidermal growth factor receptor)
- PDPK1 (3-phosphoinositide dependent protein kinase 1)
- CDK1 (cyclin dependent kinase 1)
- PRKCD (protein kinase C delta)
- MAPK9 (mitogen-activated protein kinase 9)
- JAK3 (Janus kinase 3)
- MAP4K1 (mitogen-activated protein kinase kinase kinase kinase 1)
- MST1R (macrophage stimulating 1 receptor)
- PRKCZ (protein kinase C zeta)
- TEC (tec protein tyrosine kinase)
- FLT3 (fms related receptor tyrosine kinase 3)
- FLT1 (fms related receptor tyrosine kinase 1)
- CD2AP (CD2 associated protein)
- PIK3R1 (phosphoinositide-3-kinase regulatory subunit 1)
- PDGFRA (platelet derived growth factor receptor alpha)
- NEDD9 (neural precursor cell expressed, developmentally down-regulated 9)
- ARAF (A-Raf proto-oncogene, serine/threonine kinase)
- NCK1 (NCK adaptor protein 1)
- NEK6 (NIMA related kinase 6)
- STK11 (serine/threonine kinase 11)
- SYK (spleen associated tyrosine kinase)
- MAP3K5 (mitogen-activated protein kinase kinase kinase 5)
- FGFR1 (fibroblast growth factor receptor 1)
- VAV3 (vav guanine nucleotide exchange factor 3)
- LCP2 (lymphocyte cytosolic protein 2)
- ABI1 (abl interactor 1)
- PLCG2 (phospholipase C gamma 2)
- CSF1R (colony stimulating factor 1 receptor)
- ABL1 (ABL proto-oncogene 1, non-receptor tyrosine kinase)
- TGFBR2 (transforming growth factor beta receptor 2)
- ALK (ALK receptor tyrosine kinase)
- TIE1 (tyrosine kinase with immunoglobulin like and EGF like domains 1)
- INPPL1 (inositol polyphosphate phosphatase like 1)
- CBL (Cbl proto-oncogene)
- CSNK2A1 (casein kinase 2 alpha 1)
- MYLK (myosin light chain kinase)
- GSK3B (glycogen synthase kinase 3 beta)
- SHANK2 (SH3 and multiple ankyrin repeat domains 2)
- BTK (Bruton tyrosine kinase)
- SHC1 (SHC adaptor protein 1)
- AXL (AXL receptor tyrosine kinase)
